GOMF_GTPASE_ACTIVATOR_ACTIVITY
Mus musculus, MSigDB 2026.2.Mm, GO molecular function

GTPase activator activity

Exact source: GO:0005096

Members (219):
Arhgap22, Srgap3, Rgs20, Gmip, Rgs19, Rgs1, Syde2, Myo9b, Agap2, Smap1, Arhgap23, Rgs11, Arhgap5, Adap2, Ralgapa1, Ralgapa2, Rgs10, Dock2, Arhgap44, Dab2ip, Exph5, Lars1, Rasgrp3, Git2, Arhgap9,
Git1, Arap3, Rgs13, Tbc1d10a, Ect2, Rasa3, Arhgap26, Abr, Sec23a, Tbc1d2b, Tsc2, Sipa1l3, Grtp1, Prex1, Arhgap1, Tbc1d12, Tbc1d8, Arhgap15, Tbc1d25, Iqgap1, Htr2b, Bcr, Tbc1d9b, Llgl2, Ocrl,
Syngap1, Rasal1, Cavin4, Usp6nl, Pdgfrb, Tbc1d7, Tbc1d14, Als2, Acap3, Ric8a, Ralbp1, Arhgap6, Sgsm2, Tbc1d2, Llgl1, Tbc1d17, Rasa2, Tbcd, Arhgap12, Rasal3, Rgs16, Rgs8, Arhgap35, Arhgap30, Tbc1d15,
Tbc1d9, Tbc1d13, Stxbp5, Mtss2, Sgsm3, Srgap1, Tbc1d30, Rabgap1l, Rap1gap, Stard13, Elmod1, Nprl2, Sec23b, Rasal2, Arhgap29, Jun, Tbc1d8b, Gdi2, Sh3bp1, Arhgap31, Sgsm1, Arhgef1, Tbc1d22a, 1700006A11Rik, Elmod2,
Rasa4, Stard8, Arfgap3, Arhgap33, Bcas3, Rabep2, Tbc1d1, Tbc1d4, Arhgap19, Nf1, Prex2, Arhgap11a, Tiam2, Arhgap8, Rgs17, Prr5, Acap2, C9orf72, Rgs21, Plekhg6, Tbc1d16, Agap3, Gnaq, Tbc1d10c, Agfg1,
Thy1, Nckap1l, Gm1527, Arhgef16, Racgap1, Arhgap39, Nrp1, Arhgap24, Chn1, Gnb5, Arhgap4, Arap1, Rgs14, Arhgap28, Arhgap18, Plcb1, Dock4, Sipa1l1, Myo9a, Dock5, Ophn1, Tbck, Rgs9, Arrb1, Adap1,
Deptor, Rp2, Tagap, Depdc5, Asap1, Rgs5, Evi5l, Rap1gap2, Gipc1, Arhgap40, Arhgap32, Asap2, Srgap2, Arap2, Rgs12, Rgs7, Tbc1d20, Ralgapb, Arhgap42, Cdc42ep2, Stxbp5l, Agfg2, Lrrk2, Rasa1, Sipa1,
Arhgap45, Arfgap1, Arhgap27, Dock3, Rab3gap1, Dock7, Rgs18, Rabep1, Wdr41, Sipa1l2, Agap1, Garnl3, Arhgap21, Dlc1, Arhgap17, Rangap1, Arhgef10l, Rgs6, Arhgef12, Rabgap1, Tgm2, Rgs4, Arhgap36, Iqgap3, Iqgap2,
Flcn, Tbc1d21, Arhgap10, Smcr8, Chn2, Syde1, Adgrb3, Arhgap25, Acap1, Arfgap2, Rgs2, Arhgap20, Tbc1d10b, Asap3, Smap2, Rapgef2, Rgs3, Tbc1d5, Evi5
